# PD089674

Organism: Homo sapiens
Source: Probes & Drugs

Targets (11):
- CHRNA1 (cholinergic receptor nicotinic alpha 1 subunit): cellular pActivity 8.82
- CHRNA3 (cholinergic receptor nicotinic alpha 3 subunit): cellular pActivity 9.21
- CHRNA4 (cholinergic receptor nicotinic alpha 4 subunit): cellular pActivity 8.38
- CHRNB1 (cholinergic receptor nicotinic beta 1 subunit): cellular pActivity 8.82
- CHRNB2 (cholinergic receptor nicotinic beta 2 subunit): cellular pActivity 8.01
- CHRNB4 (cholinergic receptor nicotinic beta 4 subunit): cellular pActivity 9.21
- CHRND (cholinergic receptor nicotinic delta subunit): cellular pActivity 8.82
- CHRNG (cholinergic receptor nicotinic gamma subunit): cellular pActivity 8.82
- SLC6A2 (solute carrier family 6 member 2): cellular pActivity 6.75
- SLC6A3 (solute carrier family 6 member 3): cellular pActivity 7.36
- SLC6A4 (solute carrier family 6 member 4): cellular pActivity 5.8
